# GO0033554 cellular response to stress

Organism: Homo sapiens
Source: miEAA, miRWalk GO mature

microRNAs (121):
- hsa-let-7a-5p
- hsa-let-7b-5p
- hsa-let-7c-5p
- hsa-let-7e-5p
- hsa-let-7i-5p
- hsa-miR-1-3p
- hsa-miR-100-5p
- hsa-miR-101-3p
- hsa-miR-106a-5p
- hsa-miR-106b-3p
- hsa-miR-106b-5p
- hsa-miR-107
- hsa-miR-10a-5p
- hsa-miR-10b-5p
- hsa-miR-122-5p
- hsa-miR-124-3p
- hsa-miR-125a-5p
- hsa-miR-125b-5p
- hsa-miR-126-3p
- hsa-miR-128-3p
- hsa-miR-1287-5p
- hsa-miR-1301-3p
- hsa-miR-130b-3p
- hsa-miR-130b-5p
- hsa-miR-133a-3p
- hsa-miR-134-5p
- hsa-miR-138-5p
- hsa-miR-140-5p
- hsa-miR-145-5p
- hsa-miR-147a
- hsa-miR-148b-3p
- hsa-miR-148b-5p
- hsa-miR-149-5p
- hsa-miR-150-5p
- hsa-miR-155-5p
- hsa-miR-15a-5p
- hsa-miR-15b-5p
- hsa-miR-16-5p
- hsa-miR-17-5p
- hsa-miR-181b-5p
- hsa-miR-181d-5p
- hsa-miR-182-5p
- hsa-miR-183-5p
- hsa-miR-185-5p
- hsa-miR-188-5p
- hsa-miR-18a-3p
- hsa-miR-18a-5p
- hsa-miR-192-5p
- hsa-miR-193b-3p
- hsa-miR-194-5p
- hsa-miR-195-5p
- hsa-miR-197-3p
- hsa-miR-199b-5p
- hsa-miR-19b-3p
- hsa-miR-200b-3p
- hsa-miR-200c-3p
- hsa-miR-204-5p
- hsa-miR-205-5p
- hsa-miR-20a-5p
- hsa-miR-20b-5p
- hsa-miR-21-5p
- hsa-miR-215-5p
- hsa-miR-221-3p
- hsa-miR-222-3p
- hsa-miR-23a-3p
- hsa-miR-23b-3p
- hsa-miR-24-3p
- hsa-miR-25-3p
- hsa-miR-26a-5p
- hsa-miR-26b-5p
- hsa-miR-296-3p
- hsa-miR-29b-3p
- hsa-miR-29c-3p
- hsa-miR-302d-3p
- hsa-miR-30a-3p
- hsa-miR-30b-5p
- hsa-miR-30c-5p
- hsa-miR-31-5p
- hsa-miR-320a-3p
- hsa-miR-320b
- hsa-miR-324-3p
- hsa-miR-324-5p
- hsa-miR-328-3p
- hsa-miR-330-3p
- hsa-miR-335-5p
- hsa-miR-33a-5p
- hsa-miR-34a-5p
- hsa-miR-34b-3p
- hsa-miR-34b-5p
- hsa-miR-361-5p
- hsa-miR-372-3p
- hsa-miR-373-3p
- hsa-miR-374a-5p
- hsa-miR-377-3p
- hsa-miR-378a-3p
- hsa-miR-383-5p
- hsa-miR-423-5p
- hsa-miR-424-5p
- hsa-miR-429
- hsa-miR-4326
- hsa-miR-484
- hsa-miR-503-5p
- hsa-miR-504-5p
- hsa-miR-519c-3p
- hsa-miR-520g-3p
- hsa-miR-520h
- hsa-miR-615-3p
- hsa-miR-7-5p
- hsa-miR-760
- hsa-miR-769-3p
- hsa-miR-769-5p
- hsa-miR-877-3p
- hsa-miR-877-5p
- hsa-miR-9-5p
- hsa-miR-92a-1-5p
- hsa-miR-92a-3p
- hsa-miR-93-3p
- hsa-miR-93-5p
- hsa-miR-935
- hsa-miR-98-5p
- hsa-miR-99a-5p
